Organism: Canis lupus familiaris
Source: Gene Ontology annotations
Aspect: biological process
Evidence codes: IEA electronic annotation

Genes annotated directly (2):
- INHBA (inhibin subunit beta A): involved in, IEA
- INHBB (inhibin subunit beta B): involved in, IEA

GO term: positive regulation of ovulation
Any process that activates or increases the frequency, rate or extent of ovulation, the release of a mature ovum/oocyte from an ovary.
Identifier: GO:0060279
Parent terms: is a positive regulation of multicellular organismal process; is a regulation of ovulation; is a positive regulation of reproductive process
Regulates: positively regulates ovulation
